Organism: Sus scrofa
Source: Gene Ontology annotations
Aspect: biological process
Evidence codes: IEA electronic annotation

Genes annotated directly (2):
- ABCC5 (ATP binding cassette subfamily C member 5): involved in, IEA
- ABCC11 (ATP binding cassette subfamily C member 11): involved in, IEA

Further genes annotated to more specific terms (31):
CALHM2, SHOC2, SLC25A47, LRRC8B, P2RX7, SLC25A23, LRRC8C, TRPV4, SLC25A6, PANX1, SLC17A9, ANKH, SLC35B2, LRRC8A, CALHM4, CALHM1, SLC25A31, SLC25A51, SLC25A5, SLC25A41, CALHM6, CALHM5, SLC25A17, SLC35B1, SLC25A53,
SLC25A4, ABCC6, SLC25A42, CALHM3, SLC25A24, LRRC8E

GO term: purine nucleotide transport
The directed movement of a purine nucleotide, any compound consisting of a purine nucleoside esterified with (ortho)phosphate, into, out of or within a cell.
Identifier: GO:0015865
Parent terms: is a nucleotide transport
Child terms with annotated genes: guanine nucleotide transport (7); purine ribonucleotide transport (28); adenine nucleotide transport (32)
